Organism: Homo sapiens
Source: Harmonizome dataset Rummagene Transcription Factor Associations 2026
Set type: transcription factor
Association: gene-transcription factor associations from automated text-mining of biomedical literature
Measurement: association by text-mining

Genes (19):
- ZNF83 (zinc finger protein 83)
- ANKS1A (ankyrin repeat and sterile alpha motif domain containing 1A)
- FUT8 (fucosyltransferase 8)
- ACTC1 (actin alpha cardiac muscle 1)
- OR5H1 (olfactory receptor family 5 subfamily H member 1)
- ADCY10 (adenylate cyclase 10)
- C1orf115 (chromosome 1 open reading frame 115)
- PTCHD1 (patched domain containing 1)
- POLD3 (DNA polymerase delta 3, accessory subunit)
- VIPR2 (vasoactive intestinal peptide receptor 2)
- CNTNAP2 (contactin associated protein 2)
- HTR1E (5-hydroxytryptamine receptor 1E)
- OR2B11 (olfactory receptor family 2 subfamily B member 11)
- P2RY6 (pyrimidinergic receptor P2Y6)
- DHRS7B (dehydrogenase/reductase 7B)
- ERVH48-1 (endogenous retrovirus group 48 member 1, envelope)
- ZNF626 (zinc finger protein 626)
- SAMD3 (sterile alpha motif domain containing 3)
- RAB11A (RAB11A, member RAS oncogene family)

Gene list: PMC12082684-NIHMS2076719-supplement-6.xlsx-HAND1_bound_LTR2B-Entrez_ID_HAND1
Study: PMC12082684
